# familial isolated restrictive cardiomyopathy

Organism: Homo sapiens
Source: GenCC gene-disease validity submissions

Genes (5):
- FLNC (filamin C): supportive (autosomal dominant, Orphanet) PMID:26666891
- KIF20A (kinesin family member 20A): supportive (autosomal dominant, Orphanet) PMID:29357359
- MYPN (myopalladin): supportive (autosomal dominant, Orphanet) PMID:22286171
- TNNI3 (troponin I3, cardiac type): supportive (autosomal dominant, Orphanet) PMID:12531876
- TNNT2 (troponin T2, cardiac type): supportive (autosomal dominant, Orphanet) PMID:16651346

Identifier: MONDO:0019150
